cellular response to endothelin
Homo sapiens, Gene Ontology annotations

Any process that results in a change in state or activity of a cell (in terms of movement, secretion, enzyme production, gene expression, etc.) as a result of an endothelin stimulus. Endothelin is any of three secretory vasoconstrictive peptides (endothelin-1, -2, -3).

Identifier: GO:1990859
Parent terms: is a cellular response to peptide hormone stimulus; is a response to endothelin
Aspect: biological process
Evidence codes: IEA electronic annotation

Genes annotated directly: involved in, IEA (10):
KLF3, PRKD1, CRK, KLF5, KLF15, KLF4, IRS2, KLF2, KLF11, KLF1
